Lepilemur aeeclis: curated Gene Ontology annotations
Source: UniProt-GOA
Evidence codes: ISS sequence or structural similarity

mitochondrial inner membrane (cellular component, GO:0005743)
- MT-CYB (Cytochrome b): located in, ISS
- MT-ND4L (NADH-ubiquinone oxidoreductase chain 4L): located in, ISS

respiratory chain complex I (cellular component, GO:0045271)
- MT-ND4L: part of, ISS

NADH dehydrogenase (ubiquinone) activity (molecular function, GO:0008137)
- MT-ND4L: enables, ISS
